Phenotype: Reduced circulating CH50 activity
Species: Homo sapiens
Database: Human Phenotype Ontology gene annotations
Description: A diminished activity of the classical complement pathway as measured by the assay for 50% haemolytic complement (CH50) activity of serum.
Identifier: HP:0025434
Synonyms: Decreased total hemolytic complement activity; Reduced CH50; Reduced circulating 50% hemolytic complement (CH50) activity; Reduced hemolytic complement activity
Parent terms: is a Abnormal total hemolytic complement activity

Genes with this phenotype in their diseases (5):
- C1QB (complement C1q B chain): C1q Deficiency 2 (OMIM:620321, 1/1)
- C4A (complement C4A (Chido/Rodgers blood group)): complement component 4a deficiency (OMIM:614380)
- C5 (complement C5): complement component 5 deficiency (OMIM:609536, 2/2)
- C6 (complement C6): complement component 6 deficiency (OMIM:612446, 3/3)
- SERPING1 (serpin family G member 1): hereditary angioedema with C1Inh deficiency (OMIM:106100, 1/1)

Genes in whose patients this phenotype was looked for and not seen (2):
- IKBKG (inhibitor of nuclear factor kappa B kinase regulatory subunit gamma): ectodermal dysplasia and immunodeficiency 1 (OMIM:300291, 0/2)
- TOP2B (DNA topoisomerase II beta): B-cell immunodeficiency, distal limb anomalies, and urogenital malformations (OMIM:609296, 0/2)
